purine nucleoside phosphorylase deficiency
Drosophila melanogaster, Alliance of Genome Resources disease annotations

A combined T cell and B cell immunodeficiency that is a rare autosomal recessive metabolic disorder that has material basis in mutation in the PNP gene and characterized mainly by decreased T-cell function.

Identifier: DOID:5813
Synonyms: deficiency of inosine phosphorylase; IMMUNODEFICIENCY DUE TO PURINE NUCLEOSIDE PHOSPHORYLASE DEFICIENCY; nucleoside phosphorylase deficiency; PNP deficiency; PNP-RELATED DISORDER
Parent terms: is a autosomal recessive disease; is a combined T cell and B cell immunodeficiency; is a purine-pyrimidine metabolic disorder
Evidence codes: IEA electronic annotation

Associated genes (2):
- CG18128 (uncharacterized protein): implicated via orthology, IEA based on PNP (Hsa), Pnp (Mmu)
- CG16758 (uncharacterized protein): implicated via orthology, IEA based on PNP (Hsa), Pnp (Mmu)
